insulin binding
Homo sapiens, miEAA, miRPathDB GO Molecular function mature

microRNAs (8):
hsa-miR-3191-5p, hsa-miR-143-3p, hsa-miR-1-5p, hsa-miR-4755-3p, hsa-miR-486-5p, hsa-miR-448, hsa-miR-503-5p, hsa-miR-376a-3p
